Organism: Mus musculus
Source: miEAA, miRBase Seed family mature

microRNAs (1):
- mmu-miR-12191-3p

microRNA set: CCAUGGA
